TRAF3IP3 (Homo sapiens): relations recorded in curated interaction databases

TRAF3IP3 interacts with ATG16L1 (IntAct/BioGRID) [PMID 23376921, 27273576, 29634390]; BCL6 (IntAct/BioGRID) [PMID 16147992]; CBARP (IntAct/BioGRID) [PMID 32296183]; CBX5 (IntAct) [PMID 32814053]; CCDC136 (BioGRID) [PMID 32296183]; CCDC138 (IntAct/BioGRID) [PMID 32296183]; CCDC88B (IntAct/BioGRID) [PMID 32296183]; CCNC (IntAct/BioGRID) [PMID 32296183]; CCT3 (IntAct) [PMID 18782753]; CCT5 (IntAct/BioGRID) [PMID 18782753]; CCT8 (IntAct/BioGRID) [PMID 18782753]; CDCA7L (IntAct/BioGRID) [PMID 25416956]; CEP68 (IntAct/BioGRID) [PMID 32296183]; CEP70 (IntAct/BioGRID) [PMID 32296183]; COQ9 (IntAct/BioGRID) [PMID 32296183]; CPLX4 (IntAct/BioGRID) [PMID 32296183]; CREB3L3 (IntAct/BioGRID) [PMID 32296183]; DYNLL1 (IntAct/BioGRID) [PMID 18782753]; EBAG9 (IntAct/BioGRID) [PMID 32296183]; EMD (IntAct/BioGRID) [PMID 25416956, 25910212, 32296183]; EVI2B (IntAct/BioGRID) [PMID 32296183]; FAM209A (IntAct/BioGRID) [PMID 32296183]; FATE1 (IntAct/BioGRID) [PMID 25416956, 32296183]; FBXO11 (BioGRID) [PMID 33961781]; FGFR1OP2 (IntAct/BioGRID) [PMID 18782753, 28514442, 33961781].
TRAF3IP3 interacts with GGPS1 (IntAct/BioGRID) [PMID 28514442, 33961781]; GOLGA6L9 (IntAct/BioGRID) [PMID 32296183]; GOLM2 (BioGRID) [PMID 32296183]; GORAB (IntAct/BioGRID) [PMID 32296183]; GRAMD2A (IntAct/BioGRID) [PMID 32296183]; HBA1 (BioGRID) [PMID 33961781]; HBA2 (BioGRID) [PMID 33961781]; HBB (BioGRID) [PMID 33961781]; KASH5 (IntAct/BioGRID) [PMID 25416956, 32296183]; KIR2DL3 (IntAct/BioGRID) [PMID 32296183]; KRT27 (IntAct/BioGRID) [PMID 32296183]; L3MBTL3 (IntAct/BioGRID) [PMID 32296183]; LIME1 (IntAct/BioGRID) [PMID 32296183]; LRRC25 (IntAct/BioGRID) [PMID 32296183]; MAVS (BioGRID) [PMID 31390091]; MFF (IntAct/BioGRID) [PMID 32296183]; MINAR1 (IntAct/BioGRID) [PMID 32296183]; MINK1 (BioGRID) [PMID 33961781]; MOB4 (IntAct/BioGRID) [PMID 18782753, 28514442, 33961781]; NDEL1 (IntAct/BioGRID) [PMID 25416956, 32296183]; NLRP12 (IntAct) [PMID 32226298]; OSBPL3 (IntAct/BioGRID) [PMID 32296183]; PDCD10 (IntAct/BioGRID) [PMID 18782753, 28514442, 33961781]; PLEKHO1 (IntAct/BioGRID) [PMID 32296183]; PPP2CA (IntAct/BioGRID) [PMID 18782753, 28514442, 33961781].
TRAF3IP3 interacts with PPP2R1A (IntAct/BioGRID) [PMID 18782753, 33961781]; PPP2R1B (IntAct/BioGRID) [PMID 18782753, 28514442, 33961781]; PRKACA (IntAct) [PMID 32814053]; PSTPIP1 (IntAct/BioGRID) [PMID 25416956]; RACGAP1 (IntAct/BioGRID) [PMID 32296183]; RAD23A (IntAct) [PMID 32814053]; RANBP2 (IntAct/BioGRID) [PMID 28514442, 33961781]; RGPD5 (IntAct/BioGRID) [PMID 28514442, 33961781]; RGPD6 (IntAct/BioGRID) [PMID 28514442, 33961781]; RGPD8 (IntAct/BioGRID) [PMID 28514442, 33961781]; RIC3 (IntAct/BioGRID) [PMID 32296183]; RILPL1 (IntAct/BioGRID) [PMID 32296183]; SCGB1D2 (BioGRID) [PMID 33961781]; SIKE1 (IntAct/BioGRID) [PMID 18782753, 28514442, 33961781]; SP100 (IntAct/BioGRID) [PMID 25416956, 31515488, 32296183]; STK24 (IntAct/BioGRID) [PMID 18782753]; STK25 (IntAct) [PMID 18782753]; STK26 (IntAct/BioGRID) [PMID 18782753, 28514442, 33961781]; STMN4 (IntAct/BioGRID) [PMID 32296183]; STRIP1 (IntAct/BioGRID) [PMID 18782753, 28514442, 33961781]; STRIP2 (IntAct/BioGRID) [PMID 18782753, 28514442, 33961781]; STRN (IntAct/BioGRID) [PMID 18782753, 28514442, 33961781]; STRN3 (IntAct/BioGRID) [PMID 18782753, 28514442, 33961781]; STRN4 (IntAct/BioGRID) [PMID 18782753, 28514442, 33961781]; STX1A (IntAct/BioGRID) [PMID 32296183].
TRAF3IP3 interacts with STX4 (IntAct/BioGRID) [PMID 32296183]; TBK1 (IntAct/BioGRID) [PMID 32366851]; TCP1 (IntAct/BioGRID) [PMID 18782753]; TFIP11 (IntAct/BioGRID) [PMID 25416956, 31515488]; TGFBR2 (IntAct) [PMID 32814053]; TMEM139 (IntAct/BioGRID) [PMID 32296183]; TRAF3 (IntAct/BioGRID/HPRD) [PMID 14572659, 31390091, 32366851]; TRIM36 (IntAct/BioGRID) [PMID 25416956]; WAC (IntAct/BioGRID) [PMID 25416956]; ZMYND8 (BioGRID) [PMID 31753913]; ZNRD2 (IntAct/BioGRID) [PMID 25416956]; ZRANB1 (IntAct/BioGRID) [PMID 32296183].